Organism: Homo sapiens
Source: Enrichr library Orphanet Augmented 2021
Set type: genes associated with a disease
Resource: http://www.orphadata.org/

Genes (102):
ATG16L2, NFATC2IP, ARHGEF1, TRABD, CLK2, CLK3, AP000347, YJU2B, CDK5RAP3, RAB24, FHIP1B, FAM157A, MAU2, CDK11A, PPIL2, TUBGCP6, TEPSIN, LRCH4, PGGHG, DENND4B, PHKG2, TSEN54, CLDN15, TAFAZZIN, ATG4B,
MAN2C1, PABPC1L, SYTL1, WASH6P, TTC31, PRR14, ZNF276, ANKRD13D, WDR59, GGA1, SULT1A3, LRP5L, NBEAL2, SLX1A, CLASRP, WASH2P, DHX34, GTF2IP20, ASCC2, GUSB, ANKZF1, TAF1C, SAP25, TYK2, CHKB,
ABCA7, ACAD10, IRF3, ZNF692, HEXD, PLA2G6, WRAP73, KLHDC4, GALT, TMC6, SELENOO, POLM, NXF1, TMCO6, ASLP1, FAM193B, LTB4R, ZBTB48, CSAD, PHKA2, CYBC1, TMEM86B, RHOT2, METTL25B, PHYKPL,
STXBP2, NADSYN1, EME2, SLC12A9, CLN3, GGA3, ARRB2, DUS1L, SLC35H1, AKAP17A, KRI1, OGFOD2, GRK6, DENND1C, ARRDC1, TRAPPC14, DNM2, METTL17, FCSK, SIRT7, GRK2, DMAP1, PILRB, NADK, PRKD2,
ZNF335, AP1G2

Gene set: Glycogen storage disease due to liver phosphorylase kinase deficiency ORPHA:264580
